Disease: Kawasaki disease
Species: Mus musculus
Database: Rat Genome Database disease ontology annotations
Description: A lymphadenitis characterized by swelling of cervical lymph nodes in infants and young children and inflammation of medium-sized blood vessels and that symptoms of fever, congestion of ocular conjunctivae, reddening of lips, reddening of oral cavity, protuberance of tongue papillae and edema of extremities.
Identifier: DOID:13378
Synonyms: acute febrile MCLS; acute febrile mucocutaneous lymph node syndrome; infantile polyarteritis; Kawasaki's disease; Kawasaki syndrome; KD
Parent terms: is a lymphadenitis; is a syndrome; is a vasculitis; is a vascular skin disease
Evidence codes: IDA direct assay; IEP expression pattern; IMP mutant phenotype; ISO sequence orthology

Genes annotated directly (30):
- Adipoq (adiponectin, C1Q and collagen domain containing): ISO PMID:16982510
- Ager (advanced glycosylation end product-specific receptor): severity, ISO PMID:22337222
- Blk (Blk proto-oncogene, Src family tyrosine kinase): ISO from CTD PMID:22446961
- Btnl2 (butyrophilin-like 2): susceptibility, ISO PMID:19882345
- Ccr2 (C-C motif chemokine receptor 2): susceptibility, ISO PMID:17672867
- Ccr5 (C-C motif chemokine receptor 5): susceptibility, ISO PMID:15962231; ISO PMID:17672867 | treatment, ISO PMID:20628649
- Cd40 (CD40 antigen): ISO from CTD PMID:22446961 | susceptibility, ISO PMID:22645426
- Cd40lg (CD40 ligand): treatment, ISO PMID:12563087
- Clu (clusterin): treatment, ISO PMID:23956692
- Crp (C-reactive protein, pentraxin-related): susceptibility, ISO PMID:18710885
- Eln (elastin): IEP PMID:21356372
- Flt1 (FMS-like tyrosine kinase 1): ISO PMID:11839635
- Hmgb1 (high mobility group box 1): ISO PMID:18720262
- Hp (haptoglobin): ISO PMID:20957478
- Hspa1a (heat shock protein family A (Hsp70) member 1A): ISO PMID:23870089
- Hspa1l (heat shock protein 1-like): ISO PMID:23870089
- Il13 (interleukin 13): IDA PMID:21958311
- Il18 (interleukin 18): ISO PMID:19288449 | disease progression, ISO PMID:15345916 | susceptibility, ISO PMID:18484687
- Il1b (interleukin 1 beta): IDA PMID:22361326; ISO PMID:8777922
- Il4 (interleukin 4): treatment, IEP PMID:22367425
- Itpkc (inositol 1,4,5-trisphosphate 3-kinase C): ISO from CTD PMID:18084290
- Mbl1 (mannose-binding lectin (protein A) 1): IEP PMID:24721319
- Mbl2 (mannose-binding lectin (protein C) 2): IEP PMID:24721319 | susceptibility, ISO PMID:15144709
- Mmp9 (matrix metallopeptidase 9): IMP PMID:18311803; ISO PMID:12626459
- Nppb (natriuretic peptide type B): ISO PMID:21410593
- Selp (selectin, platelet): ISO PMID:20079717
- Timp1 (tissue inhibitor of metalloproteinase 1): ISO PMID:12626459
- Tlr4 (toll-like receptor 4): ISO PMID:18353240
- Tnf (tumor necrosis factor): ISO PMID:14703611; ISO PMID:8777922 | susceptibility, ISO PMID:18710885 | treatment, ISO PMID:14744383
- Vegfa (vascular endothelial growth factor A): ISO PMID:15470196

Shown not to apply (1):
- Hmox1 (heme oxygenase 1): no association, ISO PMID:14521259
